Disease: autosomal recessive intellectual developmental disorder 46
Species: Drosophila melanogaster
Database: Alliance of Genome Resources disease annotations
Description: An autosomal recessive intellectual developmental disorder that has material basis in homozygous mutation in the NDST1 gene on chromosome 5q33.
Identifier: DOID:0081210
Synonyms: intellectual disability, autosomal recessive 46; mental retardation, autosomal recessive 46; MRT46; NDST1-RELATED CONDITION
Parent terms: is a autosomal recessive intellectual developmental disorder
Evidence codes: IEA electronic annotation

Associated genes (1):
- sfl (sulfateless): implicated via orthology, IEA based on NDST1 (Hsa)
